# cantharidic acid

Organism: Homo sapiens
Source: DSigDB
Evidence: PubChem bioassay activity

Targets (4):
- ATAD5 (ATPase family AAA domain containing 5): Potency 3.6611 uM; Potency 7.3048 uM
- ATXN2 (ataxin 2): Potency 7.9433 uM
- CBX1 (chromobox 1): Potency 0.0084 uM
- MTOR (mechanistic target of rapamycin kinase): Potency 3.6898 uM; Potency 13.0918 uM; Potency 18.4927 uM
